# lin-54 (CRC domain-containing protein;Protein lin-54)

Organism: Caenorhabditis elegans
Source: ChIP-Atlas target genes
Method: ChIP-seq peaks within 1 kb of the transcription start site, averaged over public experiments; at most 1,000 genes are listed

Genes ranked by mean peak score (1000):
eelo-2, vps-22, C27F2.9, npp-19, sec-12, K02B12.2, rbg-2, T22C1.12, let-858, sec-61.G, F32D8.7, F32D8.13, ppfr-2, D2092.10, ego-2, Y53H1C.3, dbt-1, isy-1, set-21, rpl-7A, ttc-7, ddp-1, hyls-1, hpo-9, cmtr-2,
tra-3, dld-1, nspg-9, M70.5, ttc-37, sri-5, rsr-1, T10E9.8, T10E9.2, Y41E3.1, ZK829.7, tbck-1, fbxb-88, wht-3, har-1, smu-1, fan-1, cyn-10, elb-1, Y41C4A.9, Y41C4A.11, ZK418.5, F28C1.1, C54D10.10, pafo-1,
C55A6.7, C55A6.11, rde-2, pfd-6, mrpl-47, lep-2, mes-2, fipr-17, Y48A6B.3, tomm-20, spot-1, B0361.11, mys-1, VC5.2, kle-2, C29E4.12, rme-8, T26E3.4, pash-1, W04B5.5, W04B5.3, utp-20, cav-2, micu-3, lrpr-1,
rom-4, eif-3.C, daf-15, nssp-45, H14E04.2, Y53C12A.3, Y39B6A.43, Y55F3BR.1, mcm-2, gcn-1, vps-28, H35B03.2, wdr-12, mff-2, hrpu-2, rpl-35, pdhk-2, prx-19, pfd-5, exos-9, tba-2, C47B2.2, cdc-48.1, C06A1.6, F48A11.4,
E01B7.2, C06H5.8, rft-2, F02E9.3, F02E9.1, sti-1, pqn-80, F59A6.11, F40E3.3, tasp-1, rnf-113, K01G5.10, Y71H2AM.3, taf-6.2, Y37E11AL.3, isw-1, Y59C2A.2, C33C12.10, pig-1, ppm-1.D, Y54F10BM.13, eas-1, Y53F4B.9, Y53F4B.11, penr-1,
phm-2, fbxa-90, efl-1, Y53C12A.6, srr-10, clic-1, efr-3, phb-2, sas-4, F10E9.11, F10E9.10, Y17G7B.18, vha-16, ufd-3, C05C10.5, nol-6, ZK795.3, ZK795.2, Y51H7C.3, rbd-1, T23F6.3, rcat-1, smr-1, dhhc-4, ZK757.1,
zhit-1, smg-8, knl-1, C02F5.2, C02F5.10, exos-2, T26C5.3, W02H5.2, W02H5.19, W02H5.11, C45G9.2, C45G9.11, slr-2, Y59A8B.12, mppb-1, fem-3, haf-3, F57A10.2, pola-1, Y47D3A.1, tag-281, tag-280, Y32H12A.8, W03A5.2, supr-1,
dnj-28, ric-19, pmlr-1, C32E8.4, knl-2, C03H5.5, C03H5.3, npp-22, slc-25A32, gei-14, spas-1, stip-1, C07E3.9, rab-18, par-2, kbp-4, mrt-2, pptr-2, rsl-24D1, F13H8.2, rif-1.1, F11E6.10, wrt-5, pcn-1, Y66D12A.10,
F40F8.11, rmif-2, Y104H12D.2, nep-26, mdt-22, clpp-1, strm-1, cic-1, rnf-1, ints-1, unc-45, F01F1.3, F01F1.15, F01F1.11, nbet-1, Y59E9AL.36, lpd-3, mif-3, F13G3.10, imb-3, vig-1, F56A8.3, vps-33.1, sdz-1, sars-2,
W03B1.9, gcn-2, Y81G3A.1, npp-5, F07A11.4, F53H1.4, ddx-46, rcor-1, sld-2, larp-5, cdgs-1, gtbp-1, K08F4.3, cgh-1, C07H6.9, sap-140, srpa-68, srh-16, Y94H6A.3, snrp-3, pph-4.2, emb-5, acy-1, rha-2, klp-18,
cogc-2, spg-7, glt-3, rpl-3, sluh-7, hcp-1, rpb-8, rars-1, sop-3, let-391, eef-2, clsp-1, acl-2, sut-6, B0511.19, hex-3, fbxb-85, tmie-1, lam-1, W03F8.4, dph-2, C09G5.7, ska-3, rps-12, coh-3,
bmk-1, wdr-46, dnj-9, set-18, sod-1, syf-3, slc-36.4, pfs-2, agl-1, Y73B3A.4, plk-1, zip-4, nol-58, ubc-7, mdh-2, F20H11.4, W09C5.12, szy-20, C18E9.5, rsp-4, ndx-6, F57C9.4, cwc-15, mrpl-44, mccc-2,
dnsn-1, C24H12.4, rpb-11, W01G7.4, mrps-16, ilcr-2, fbxl-2, F44E2.9, F44E2.8, div-1, cor-1, Y75B8A.7, gex-3, pqn-21, cye-1, cdt-1, tiar-1, lelo-4, C18A3.10, trm-2A, fmo-5, rps-15A, polh-1, wdr-60, C27F2.7,
C27F2.10, F26G1.1, btb-4, bath-5, gap-3, pole-1, lem-4, Y55F3BR.11, mcm-4, Y39G10AR.32, abcf-2, T27E9.2, kin-19, mesp-1, acdh-13, set-17, T21B10.4, T07F10.3, K07B1.7, lsm-5, ahcy-1, ubc-18, R01H2.8, F53A3.7, abhd-11.2,
nsph-1.2, vps-39, usip-1, srd-4, C49A9.10, cox-5A, mog-3, sel-9, W02D7.6, cpi-2, acl-6, F08F3.8, umps-1, eif-3.B, cyn-1, ndua-5, F59H6.14, cdc-73, mec-6, F38A1.8, mrpl-55, pir-2, pri-2, W02D9.2, C30F12.2,
tost-1, arx-6, allo-1, R102.11, set-2, lin-36, kbp-1, cra-1, K04C2.8, vars-1, top-2, npp-3, sup-35, Y48A6C.4, cest-5.1, C01B10.9, san-1, ZC328.5, trpp-10, spn-4, spe-39, F36A2.7, mcm-7, hpo-18, figl-1,
rec-1, pif-1, snr-6, Y49E10.16, mai-2, eef-1G, ctf-4, T10B5.3, npp-23, suds-3, rmh-2, rpn-11, K07D4.2, F13A7.14, iff-1, rcq-5, his-69, mtm-9, ppm-1.A, pcmd-1, dhhc-7, hel-1, C26D10.4, rtcb-1, Y71G12A.4,
sas-5, piit-1, klp-13, T26E3.5, sna-2, T13F2.6, rpl-22, ify-1, E03H4.8, enee-1, app-1, orc-1, dhs-11, haf-6, lem-3, K07A1.17, teg-1, mcm-10, wshc-4, plp-1, F45E4.6, melo-2, mrpl-58, rpl-37.1, spd-1,
Y34D9A.3, rpc-1, C42D4.18, misc-1, B0432.10, vps-4, C13B4.1, prcc-1, C39E9.12, cash-1, unc-59, W09C5.1, citk-1, orc-3, rpt-1, dnj-23, T24H10.4, F53E10.6, rnr-1, vps-51, lin-35, T25G3.3, tim-1, Y75B8A.23, rpl-5,
col-38, gmn-1, dpl-1, Y75B8A.19, Y75B8A.18, ptpn-22, mcm-3, nssp-71, marb-1, F35G2.3, mrpl-28, dock-11, F22G12.4, C37A5.7, R02F2.7, R02F2.4, rfc-1, pmp-3, elo-1, H05C05.2, cku-80, R07E5.7, tipn-1, dhs-1, rpl-12,
lin-54, Y54G11A.2, spdl-1, snpc-1.1, orc-5, cyb-1, smc-4, F35G12.7, C26H9A.3, tir-1, btf-1, fzy-1, F12A10.8, spin-4, rsp-3, sqv-6, Y50D4C.6, ska-1, Y106G6H.16, mel-32, unc-61, skih-2, F01G4.4, ciao-2B, lsy-2,
exos-1, Y73B6BL.29, nduf-11, pqn-16, hcp-2, atl-1, mafr-1, let-630, hcp-6, F56D2.2, npp-12, T23H2.3, grif-1, ima-2, sas-6, Y45F10D.7, cyn-3, thoc-5, mdf-1, Y65A5A.2, chmp-7, cyb-3, T06E6.1, rpl-41.2, rpl-41.1,
fcd-2, cct-6, alh-9, snf-6, mtg-1, pas-5, F54E7.9, air-2, B0207.6, nra-2, lin-53, rsa-2, F19B6.1, rskn-2, C54G4.7, smc-5, D2005.4, D2005.3, his-41, zwl-1, dot-1.1, skpt-1, F48E8.8, F53F8.6, F53F8.5,
set-16, drr-2, rga-4, fce-2, F48F5.8, C55C3.8, cdk-2, wdfy-2, madf-8, gsr-1, ttb-1, F22E5.9, F22E5.21, rfc-4, eef-1A.1, exo-1, dao-5, usp-46, ceh-92, Y66D12A.6, ncbp-2, F26A3.1, gly-9, nurf-1, kbp-3,
F52A8.1, C35D10.1, C34C12.8, atm-1, F56C11.3, kup-1, hira-1, pold-1, K02F3.2, hpr-17, F32A11.1, pdr-1, mdt-29, cyk-4, pqbp-1.1, ldp-1, spop-1, sec-24.1, rps-19, hsr-9, nefr-1, sep-1, idh-1, sqv-4, Y46E12BL.2,
gldr-2, C06A1.7, tag-77, mes-6, cks-1, C09G4.4, ndc-80, col-2, rsp-6, C33H5.13, tsfm-1, capg-2, metl-17, F32A7.8, F53F1.3, B0546.4, aspm-1, lipt-1, tcab-1, apg-1, syf-2, K04G7.1, tyms-1, C34B4.5, F54D10.5,
Y48G1C.8, sws-1, C18A3.3, icd-2, scc-1, rpn-5, usp28, eef-1B.2, lig-1, C29A12.1, pbs-1, K08D12.3, mix-1, R06F6.12, act-2, act-1, metr-1, mrrf-1, tbc-3, pygl-1, mrps-35, ctf-8, T22C1.5, W08E3.4, stc-1,
F54C9.3, spsb-1, F26G1.15, romo-1, snr-2, cmt-1, chaf-2, Y71G12B.30, atf-4, T04C10.11, nth-1, mcm-5, patr-1, dna-2, ssup-72, F23C8.8, lin-9, Y62F5A.12, gnrr-1, sucl-2, snpc-3.4, sly-1, sip-1, K03H1.7, npp-8,
cdc-7, Y47G6A.14, F36D3.1, Y45G12C.16, C13B7.6, C24F3.2, nit-1, metl-6, thk-1, rad-51, evl-18, F34D10.3, C09E9.1, F19B10.1, pqn-51, K11D12.14, spd-5, npp-6, nhx-8, swsn-4, spo-11, ccdc-47, smo-1, K12C11.7, rsa-1,
clec-87, cdl-1, H06I04.3, eor-2, let-754, C29E4.15, ect-2, uba-2, Y42H9AR.4, Y42H9AR.1, daao-1, Y69A2AR.28, cct-5, atf-7, F25F2.1, mrpl-2, cogc-6, air-1, brc-1, acs-19, cmtr-1, rpb-6, dohh-1, F26F4.8, tfg-1,
tdpt-1, F33H2.8, F33H2.3, icp-1, Y39G10AR.9, swsn-3, C04A11.2, pop-1, rfp-1, R05D3.8, nop-1, nono-1, gar-2, W08F4.1, F58A4.2, Y87G2A.18, Y87G2A.1, aipl-1, rab-5, nmat-2, gbas-1, crn-1, zen-4, lin-61, bub-1,
W08F4.10, wwp-1, prp-8, bath-42, tbb-1, rib-2, ari-1.4, F54D10.4, ostb-1, par-5, M117.3, mtx-1, dnj-12, spr-2, nstp-5, syp-3, F39H2.3, sys-1, simr-1, C06A5.3, nasp-2, C50B6.3, mbf-1, nse-4, tag-52,
hpo-8, T15B7.15, W04A8.2, W04A8.1, algn-10, T26C11.4, fbxc-23, csc-1, drap-1, aagr-3, ncap-1, Y110A2AR.1, nol-10, mcm-6, Y55F3BR.6, R10E11.9, pri-1, F58A4.6, thoc-3, spd-2, F32H2.10, cyk-7, Y38E10A.33, Y38E10A.24, cls-3,
grd-6, polq-1, him-10, attf-2, F09G2.2, capg-1, spcs-2, mrg-1, blos-4, lin-5, npp-9, golg-4, F59A2.5, nrde-2, atad-3, M04F3.5, C55A6.12, Y44A6C.1, slmp-1, Y38E10A.22, cec-5, tram-1, lpd-6, zig-11, mau-2,
wapl-1, htz-1, adk-1, math-1, bath-24, pro-3, Y39B6A.13, lelo-1, W09B7.3, F07B7.14, sfxn-1.5, prp-19, emb-1, K10D2.5, rgr-1, gpr-2, R05G6.5, ife-3, B0348.10, F40F12.9, tin-13, DY3.8, polk-1, gpr-1, atg-4.1,
pisy-1, bub-3, Y54G9A.7, dscc-1, mfsd-13.1, imb-1, vdac-1, gmpr-1, nprt-1, T24B8.7, mcd-1, K08F11.1, hrpa-1, hut-1, swsn-7, ruvb-2, T22D1.18, smc-6, rbm-28, pcs-1, F56D2.3, rpa-2, cpsf-1, rpb-12, daf-10,
aly-2, fkb-8, F28F8.9, hcp-4, F37F2.2, thum-1, tmem-138, pch-2, skp-1, sup-46, nuaf-1, bir-2, pigm-1, B0491.6, mdt-8, chd-1, F52C12.6, F52C12.2, ung-1, Y56A3A.31, zyg-1, sam-4, ddl-1, F59E12.17, Y62E10A.3,
taap-1, C07D8.5, npp-15, C29E4.13, eel-1, dbd-14, chk-1, rps-5, nfi-1, srd-50, paqr-1, vha-11, ani-1, mis-12, K09E3.2, Y53F4B.26, spig-16, Y57G11C.8, W03H9.2, smg-5, mzt-1, enu-3.3, aars-2, gsa-1, nmy-2,
T22C1.1, snr-3, rsp-5, C31H1.2, pabp-2, marc-3, vps-72, C17E4.11, rps-27, picd-1, clec-104, ciao-1, Y69A2AR.1, mtr-4, catp-6, E02H9.3, Y47H9C.12, cct-8, Y55F3AR.2, tmed-1, lex-1, nduf-2.2, dlc-1, pole-3, vha-3,
Y38F2AL.12, unc-84, Y54G9A.5, R05H5.3, fbxa-48, xpb-1, try-3, men-1, hrpu-1, ran-1, dkc-1, parp-1, mrpl-39, gly-7, wrm-1, rps-20, ekl-4, hsp-4, nonu-1, F26A1.1, slc-36.1, klp-19, Y66D12A.16, C33C12.11, F55D12.1
